# septin cytoskeleton

Organism: Homo sapiens
Source: Harmonizome dataset GO Cellular Component Annotations 2025
Set type: cellular component
Association: gene-cellular component associations from curated gene annotations
Measurement: association by literature curation

The part of the cytoskeleton (the internal framework of a cell) composed of septins and associated proteins. Includes septin cytoskeleton-associated complexes. (Gene Ontology, GO_0032156)

Genes (13):
SEPTIN11 SEPTIN1 SEPTIN3 SEPTIN7 SEPTIN8 SEPTIN12 SEPTIN5 SEPTIN10 SEPTIN4 SEPTIN2 SEPTIN6 SEPTIN14 SEPTIN9

Link: http://amigo.geneontology.org/amigo/term/GO:0032156
